Organism: Rattus norvegicus
Source: Gene Ontology annotations
Aspect: biological process
Evidence codes: ISO sequence orthology

Genes annotated directly (1):
- Id4 (inhibitor of DNA binding 4): acts upstream of or within, ISO

GO term: seminal vesicle morphogenesis
The process in which the anatomical structures of a seminal vesicle are generated and organized.
Identifier: GO:0061682
Parent terms: is a gland morphogenesis; part of seminal vesicle development
